# metanephric distal convoluted tubule development

Organism: Macaca mulatta
Source: Gene Ontology annotations
Aspect: biological process
Evidence codes: IEA electronic annotation

The process whose specific outcome is the progression of the metanephric distal convoluted tubule over time, from its formation to the mature structure. The metanephric distal convoluted tubule is the first segment of the metanephric nephron lying just downstream from the loop of Henle, immediately after the macula densa. Among other functions, in humans it is responsible for the reabsorption of about 5% of filtered sodium via the thiazide-sensitive Na-Cl symporter.

Genes annotated directly (2):
- UMOD (uromodulin): involved in, IEA
- CALB1 (calbindin 1): involved in, IEA

Identifier: GO:0072221
Parent terms: is a distal convoluted tubule development; is a metanephric nephron tubule development; part of metanephric distal tubule development
